Relations of Homo sapiens EVI2A in curated interaction databases, through Pathway Commons

EVI2A interacts with APP (BioGRID) [PMID 21832049]; ARL6IP5 (IntAct/BioGRID) [PMID 26186194, 28514442]; ARRB2 (BioGRID) [PMID 26186194]; ATP6V0C (IntAct/BioGRID) [PMID 32296183]; CTNNAL1 (BioGRID) [PMID 33961781]; DOK2 (IntAct/BioGRID) [PMID 26186194, 28514442]; FGFR1 (IntAct/BioGRID) [PMID 26186194, 28514442]; GOPC (IntAct/BioGRID) [PMID 26186194, 28514442, 33961781]; INTS7 (BioGRID) [PMID 33961781]; MAL (IntAct/BioGRID) [PMID 32296183]; MALL (IntAct/BioGRID) [PMID 32296183]; NCEH1 (IntAct/BioGRID) [PMID 26186194, 28514442]; NF1 (BioGRID) [PMID 33961781]; PLP2 (IntAct/BioGRID) [PMID 32296183]; PLPP4 (IntAct/BioGRID) [PMID 32296183]; PTPN13 (BioGRID) [PMID 10951583]; RNF114 (IntAct/BioGRID) [PMID 21988832]; RORC (IntAct/BioGRID) [PMID 21988832]; RTP2 (IntAct/BioGRID) [PMID 32296183]; SORT1 (BioGRID) [PMID 33961781]; UBIAD1 (IntAct/BioGRID) [PMID 32296183].